# positive regulation of guanylate cyclase activity (GO:0031284)

Organism: Mus musculus
Source: miEAA, GO Annotations indirect mature

microRNAs (6):
- mmu-miR-324-3p
- mmu-miR-450b-5p
- mmu-miR-129-5p
- mmu-miR-146a-5p
- mmu-miR-9-5p
- mmu-miR-298-5p
